Organism: Xenopus tropicalis
Source: Alliance of Genome Resources disease annotations
Evidence codes: IEA electronic annotation

Associated genes (1):
- gas2 (growth arrest specific 2): implicated via orthology, IEA based on GAS2 (Hsa)

Disease: autosomal recessive nonsyndromic deafness 125
An autosomal recessive nonsyndromic deafness characterized by congenital nonsyndromic sensorineural hearing loss hat has material basis in homozygous mutation in the GAS2 gene on chromosome 11p14.
Identifier: DOID:0061124
Synonyms: autosomal recessive deafness 125; DFNB125; HEARING LOSS, AUTOSOMAL RECESSIVE 125
Parent terms: is a autosomal recessive nonsyndromic deafness
